GO term: regulation of translational initiation by tRNA modification
Species: Schizosaccharomyces pombe
Database: Gene Ontology annotations
Description: A process in which translation initiation is regulated by post-translation modifications of a tRNA molecule.
Identifier: GO:1990983
Parent terms: is a tRNA modification; is a regulation of translational initiation
Aspect: biological process
Evidence codes: ISS sequence or structural similarity

Genes annotated directly (1):
- abh1 (alpha-ketoglutarate-dependent dioxygenase): involved in, ISS
